Transcription factor: Capg (capping actin protein, gelsolin like) (part 1 of 2)
Species: Mus musculus
Database: TFLink, small- and large-scale evidence

Targets (3860):
1110004F10Rik, 1700018B08Rik, 1700056E22Rik, 1700064H15Rik, 1700069L16Rik, 1810024B03Rik, 1810062G17Rik, 2310033P09Rik, 2310057M21Rik, 2510039O18Rik, 3300002I08Rik, 4930447C04Rik, 4930519P11Rik, 4930544D05Rik, 4930558K02Rik, 6430548M08Rik, 6430550D23Rik, 9130213A22Rik, 9330159F19Rik, A530084C06Rik, A730049H05Rik, A730061H03Rik, A830005F24Rik, A930002H24Rik, Aaas,
Aar2, Aars2, Aasdhppt, Aatk, Abca14, Abca4, Abca7, Abca8b, Abcb10, Abcd1, Abcd4, Abce1, Abcf1, Abcf2, Abcg4, Abhd11, Abhd17a, Abhd18, Abhd4, Abi1, Abl1, Abr, Abt1, Abtb1, Abtb3,
Acaa1a, Acaca, Acacb, Acad12, Acad8, Acadm, Acbd4, Acbd6, Acd, Acer3, Ache, Acin1, Acly, Acot1, Acot13, Acot2, Acot8, Acox3, Acsf2, Acsf3, Acsl1, Actl6a, Actn2, Actr3, Actr8,
Acvr2b, Acy1, Acyp1, Adam11, Adam15, Adam17, Adam22, Adam5, Adamts17, Adamts7, Adamtsl5, Adap1, Adap2, Adat1, Adck5, Add3, Adgrv1, Adipor2, Adk, Adm2, Adnp, Adnp2, Adora2a, Adpgk, Adprhl1,
Adprs, Aen, Afap1l2, Afg1l, Afg2a, Aga, Agbl5, Agfg1, Agk, Ago2, Agrn, Agtrap, Ahctf1, Ahcyl1, Ahcyl2, AI987944, Aim2, Aip, Aipl1, Ak2, Ak6, Akap1, Akap13, Akap7, Akap8,
Akirin1, Akr1e1, Akr7a5, Akt1, Akt1s1, Aktip, Alcam, Aldh18a1, Aldh1a2, Aldh1l2, Aldoc, Alg1, Alg12, Alg3, Alg5, Alkbh3, Alkbh4, Alkbh6, Alpk3, Als2, Als2cl, Amacr, Ambra1, Amdhd2, Amigo3,
Amn1, Amotl1, Amotl2, Ampd3, Amz1, Anapc1, Anapc10, Anapc15, Anapc2, Anapc4, Anapc7, Angel1, Angptl2, Ank1, Ank3, Ankhd1, Ankmy1, Ankrd10, Ankrd13a, Ankrd2, Ankrd24, Ankrd39, Ankzf1, Antkmt, Anxa11,
Anxa5, Ap1ar, Ap1g1, Ap1m1, Ap2b1, Ap2m1, Ap2s1, Ap3b1, Ap3m1, Ap3s2, Ap4e1, Ap5s1, Apela, Api5, Apip, Aplf, Apobec3, Apod, Apol7a, Apoo, App, Aprt, Aptx, Arb2a, Arf1,
Arfgap2, Arfrp1, Arg2, Arhgap1, Arhgap12, Arhgap17, Arhgap22, Arhgap26, Arhgap27, Arhgap29, Arhgap44, Arhgef1, Arhgef10l, Arhgef18, Arhgef2, Arhgef7, Arid2, Arid5a, Arih1, Ark2n, Arl13b, Arl16, Arl2, Arl3, Arl5b,
Arl6ip1, Arl6ip5, Arl8b, Armc6, Armc9, Armh3, Arpc3, Arpc4, Arrdc2, Arsk, Asb6, Asb7, Ascc2, Asf1a, Asic3, Asl, Asns, Asph, Asphd1, Asrgl1, Ass1, Aste1, Atad2, Atad2b, Atad3a,
Atad5, Atat1, Atf2, Atf6, Atf6b, Atf7ip2, Atg101, Atg16l1, Atg16l2, Atg4d, Atg5, Atg7, Atg9a, Atic, Atl2, Atm, Atn1, Atosb, Atox1, Atp10d, Atp1b1, Atp4a, Atp5f1d, Atp5mc1, Atp5mc2,
Atp5me, Atp5mf, Atp5mj, Atp6v0b, Atp6v1a, Atp6v1h, Atp8b2, Atp9a, Atpsckmt, Atr, Atrip, Atxn1l, Atxn2l, Atxn7l2, AU018091, AU040320, Auh, Aunip, Aurkaip1, Auts2, Avl9, Axin1, Azi2, Azin1, B230307C23Rik,
B3galnt2, B4galnt1, B4galnt4, B4galt3, B4galt7, B4gat1, B9d1, Babam1, Babam2, Bacc1, Bag1, Bag3, Bag4, Bag6, Bahcc1, Baiap2l1, Bak1, Banf1, Banp, Barhl1, Basp1, Baz1b, BB014433, Bbc3, Bbip1,
Bbs1, Bbs2, Bbs5, BC049762, Bcam, Bcap31, Bcar3, Bcas2, Bcat2, Bche, Bckdk, Bcl2l1, Bcl6, Bcl6b, Bcl7a, Bcl7b, Bclaf3, Bcs1l, Bdh2, Bdkrb2, Bdp1, Becn1, Bend4, Best1, Bet1,
Bicd2, Bicdl1, Bid, Bin1, Bin3, Birc5, Birc6, Bivm, Blmh, Blnk, Bloc1s1, Bloc1s2, Bloc1s4, Bloc1s5, Bmal1, Bmf, Bms1, Bnip2, Bod1l, Bola2, Borcs6, Bpifb4, Bpifb5, Bptf, Brca1,
Brca2, Brd8, Brdt, Brf1, Brf2, Bri3, Brix1, Brk1, Brme1, Brms1, Brpf1, Brwd1, Brwd3, Bsdc1, Bsg, Bsn, Bst2, Btaf1, Btbd10, Btbd16, Btbd19, Btbd2, Btbd9, Btg1, Bud13,
Bysl, C1d, C1galt1, C1qbp, C1ql1, C1qtnf1, C1rl, C2cd3, C2cd5, C8g, Ca13, Ca3, Ca7, Caap1, Cab39l, Cabyr, Cacna1s, Cacnb3, Cacng2, Cacng3, Cactin, Cad, Calcoco1, Calcoco2, Calhm5,
Calm1, Calm2, Calm3, Calr, Calr3, Camk1d, Camkmt, Caml, Camta1, Cant1, Capn7, Capns1, Caprin2, Capza2, Carf, Carhsp1, Carm1, Carmil1, Cars1, Cartpt, Casp2, Castor2, Casz1, Catip, Catspere2,
Cbarp, Cbl, Cblc, Cbll1, Cbr4, Cc2d1a, Cc2d2a, Ccar1, Ccar2, Ccdc117, Ccdc124, Ccdc13, Ccdc134, Ccdc141, Ccdc148, Ccdc150, Ccdc159, Ccdc163, Ccdc17, Ccdc174, Ccdc18, Ccdc181, Ccdc184, Ccdc186, Ccdc191,
Ccdc28a, Ccdc32, Ccdc39, Ccdc40, Ccdc57, Ccdc59, Ccdc61, Ccdc63, Ccdc87, Ccdc92, Ccdc92b, Ccin, Ccn3, Ccna2, Ccnc, Ccnd3, Ccni, Ccnl1, Ccnt1, Ccnt2, Ccny, Ccnyl1, Ccp110, Ccs, Ccsap,
Cct3, Cct4, Cct5, Cct8, Ccz1, Cd1d1, Cd22, Cd2bp2, Cd59a, Cd63, Cdadc1, Cdan1, Cdc20, Cdc23, Cdc26, Cdc27, Cdc34, Cdc42, Cdc42ep5, Cdc50a, Cdca3, Cdca5, Cdca7, Cdh1, Cdh23,
Cdin1, Cdipt, Cdiptos, Cdk11b, Cdk15, Cdk19, Cdk2ap2, Cdk5, Cdk5rap1, Cdk5rap2, Cdk5rap3, Cdk7, Cdk8, Cdk9, Cdkn1a, Cdkn2d, Cdnf, Cdpf1, Cdr2l, Cds2, Celf3, Celsr3, Cemip2, Cenpa, Cenpl,
Cenpo, Cenpt, Cenpu, Cenpw, Cep104, Cep112, Cep120, Cep126, Cep131, Cep135, Cep152, Cep162, Cep170, Cep19, Cep250, Cep290, Cep55, Cep57, Cep57l1, Cep72, Cep85, Cep97, Cept1, Cerkl, Cers2,
Cetn3, Cfap20, Cfap20dc, Cfap210, Cfap251, Cfap298, Cfap46, Cfap53, Cfap54, Cfap57, Cfap58, Cfap65, Cfap69, Cfap97d1, Cgnl1, Cgref1, Chad, Chadl, Chchd2, Chchd3, Chchd6, Chd5, Chd6, Chd8, Chd9,
Chek1, Chek2, Cherp, Chfr, Chi3l1, Chic2, Chid1, Chka, Chmp1a, Chmp4b, Chmp5, Chmp7, Chordc1, Chpf2, Chrdl2, Chrnb2, Chst12, Chtop, Ciao3, Ciapin1, Cic, Cideb, Cilk1, Cimip5, Cipc,
Cirbp, Cirsr, Cisd1, Cited2, Ckap2, Cks1b, Cks1brt, Clba1, Clcn6, Clcn7, Clcnka, Cldn12, Clec16a, Clec4g, Clic4, Clk2, Clk4, Cln8, Clp1, Clpb, Clptm1, Clu, Cluh, Clybl, Cmas,
Cmc1, Cmtr1, Cmtr2, Cnbd2, Cnep1r1, Cnnm3, Cnot1, Cnot10, Cnot11, Cnot12, Cnot4, Cnot6, Cnot8, Cnst, Cntd1, Cntn4, Cntnap3, Cntnap5b, Coa3, Coa5, Coa7, Coasy, Cog1, Cog2, Cog3,
Cog6, Cog7, Coil, Col1a1, Col22a1, Col23a1, Col26a1, Commd1, Commd1b, Commd2, Commd4, Commd9, Comtd1, Cope, Copg1, Cops2, Cops4, Cops7b, Cops9, Copz1, Coq2, Coq4, Coq8b, Coq9, Coro1a,
Coro2b, Coro7, Cox14, Cox18, Cox19, Cox4i2, Cox7a1, Cox7a2, Cox7a2l, Cox7c, Coxfa4, Cpe, Cpne4, Cpsf1, Cpsf2, Cpsf3, Cpsf4, Cpsf4l, Cpsf6, Cptp, Cracd, Creb3, Creb3l2, Creld2, Crip1,
Cripto, Crk, Crkl, Crls1, Crocc, Crtac1, Crtc2, Cryba2, Cryz, Cryzl1, Cryzl2, Cs, Csnk1e, Csnk1g2, Csnk2b, Csrnp2, Csrp1, Cstdc2, Cstf3, Ctdnep1, Ctdsp2, Ctnna3, Ctnnal1, Ctnnbip1, Ctnnbl1,
Ctns, Ctr9, Cttnbp2nl, Ctu1, Ctxn1, Cuedc2, Cul4a, Cul5, Cul9, Cuta, Cwc22, Cwc25, Cx3cl1, Cxxc1, Cyb561, Cyb561a3, Cyb561d1, Cyb5a, Cyb5b, Cyb5d2, Cyb5r1, Cyba, Cyc1, Cycs, Cyfip1,
Cyld, Cyp24a1, Cyp2r1, Cyp39a1, Cyp4f13, Cyrib, Cystm1, D2hgdh, D8Ertd738e, Daam1, Dab2ip, Dact3, Dad1, Dalrd3, Dand5, Dapk3, Dars2, Daxx, Dazap1, Dbil5, Dbnl, Dbr1, Dcaf10, Dcaf11, Dcaf13,
Dcaf15, Dcaf8, Dcakd, Dcbld2, Dcp1a, Dcst1, Dctn1, Dctn2, Dctn3, Dctn6, Dctpp1, Dcun1d2, Dcun1d3, Ddb2, Ddhd2, Ddias, Ddo, Ddost, Ddrgk1, Ddt, Ddx10, Ddx18, Ddx19a, Ddx19b, Ddx20,
Ddx23, Ddx24, Ddx25, Ddx31, Ddx39a, Ddx41, Ddx46, Ddx47, Ddx49, Ddx55, Ddx56, Ddx59, Decr2, Def6, Dennd2b, Dennd2c, Dennd4a, Depdc1b, Des, Det1, Dffa, Dffb, Dgat1, Dgcr6, Dgcr8,
Dgkz, Dhcr7, Dhdds, Dhodh, Dhrs11, Dhrs13, Dhrs7, Dhx16, Dhx29, Dhx30, Dhx32, Dhx33, Dhx34, Dhx38, Dhx8, Dhx9, Diaph1, Dido1, Dimt1, Dio3, Dip2b, Disp1, Disp2, Disp3, Dlat,
Dlc1, Dld, Dlg4, Dlgap4, Dmap1, Dmxl1, Dnaaf19, Dnah17, Dnai1, Dnai4, Dnajb11, Dnajb12, Dnajb14, Dnajc13, Dnajc14, Dnajc16, Dnajc19, Dnajc24, Dnajc3, Dnajc8, Dnase1l1, Dnase2a, Dner, Dnlz, Dnm1l,
Dnmt1, Dnpep, Dnph1, Doc2a, Dock4, Dock5, Dock7, Dohh, Dop1a, Dop1b, Dot1l, Dpf2, Dph1, Dph2, Dph7, Dpm1, Dpm2, Dpp4, Dpp6, Dpp7, Dpp9, Dpy19l1, Dpy19l4, Dpysl3, Dram2,
Drc2, Drg1, Drg2, Dstyk, Dtd1, Dtl, Dtwd1, Dtx2, Dtx3l, Dus1l, Dus2, Dusp1, Dusp10, Dusp13, Dusp23, Dusp28, Dusp6, Dusp7, Dusp8, Dux, Dvl3, Dxo, Dynll1, Dynlrb2, Dynlt1,
Dyrk1b, E2f2, E2f8, Eaf2, Eapp, Ebf1, Ebna1bp2, Ebp, Ecd, Ece2, Echdc1, Ecsit, Edar, Edc4, Edem2, Edem3, Edrf1, Eef1akmt4, Eef1e1, Eef2, Efcab11, Efcab14, Efhb, Efna1, Eftud2,
Egr4, Ehbp1, Ehd3, Ehmt2, Eid2b, Eif1ad, Eif2ak2, Eif2ak3, Eif2b1, Eif2b3, Eif2b4, Eif2b5, Eif2d, Eif2s2, Eif3b, Eif3e, Eif3f, Eif3g, Eif3h, Eif3k, Eif3l, Eif4a3, Eif4b, Eif4e, Eif4e2,
Eif4e3, Elac2, Elapor1, Elavl2, Elavl3, Elf3, Elf5, Elmod3, Eloa, Elob, Eloc, Elof1, Elp3, Elp4, Elp5, Elp6, Emc10, Emc3, Emc4, Emc7, Emd, Emg1, Emid1, Eml6, Engase,
Eno4, Entpd1, Entpd2, Entpd5, Entpd6, Entpd7, Eny2, Eogt, Ep400, Epb41, Epb41l1, Epc2, Epg5, Ephb1, Ephb3, Ephb6, Epm2aip1, Eprs1, Eps15, Eps15l1, Erap1, Ercc2, Ercc6, Ercc6l2, Erfe,
Ergic3, Ermp1, Ero1b, Esd, Espl1, Espn, Ess2, Etaa1, Etl4, Etnk1, Etv1, Evi5, Evi5l, Evl, Exoc1, Exoc6b, Exosc4, Exosc8, Ext2, Ezh1, Fa2h, Faap100, Faap20, Fabp5, Faf2,
Faim, Fam117a, Fam131a, Fam133b, Fam149b, Fam151b, Fam161a, Fam181a, Fam193b, Fam216a, Fam219a, Fam219b, Fam220a, Fam222b, Fam227b, Fam229b, Fam3a, Fam3c, Fam53a, Fam72a, Fam76a, Fam76b, Fam8a1, Fam90a1b, Fam98b,
Fancc, Fancd2, Fance, Fanci, Fank1, Farsa, Fastk, Fastkd1, Fat1, Fau, Faxc, Fbl, Fbxl12, Fbxl17, Fbxl20, Fbxl3, Fbxl5, Fbxl9, Fbxo16, Fbxo2, Fbxo27, Fbxo34, Fbxo36, Fbxo38, Fbxo44,
Fbxo45, Fbxo46, Fbxo47, Fbxo48, Fbxo6, Fbxo7, Fbxo9, Fbxw11, Fbxw5, Fbxw8, Fcho2, Fchsd2, Fcsk, Fdxr, Fez2, Fgd4, Fgd5, Fgd6, Fgf15, Fgf4, Fgfbp3, Fggy, Fhip1b, Fhod1, Fibp,
Fignl1, Filip1, Fitm2, Fkbp14, Fkbp15, Fktn, Flad1, Flot1, Flrt3, Flt3l, Flt4, Flvcr1, Flvcr2, Flywch1, Fmc1, Fmn1, Fmn2, Fn3krp, Fnbp1, Fnbp4, Fndc3a, Fndc3b, Fntb, Fosl1, Foxa3,
Foxo6, Foxp1, Foxp4, Foxred1, Fra10ac1, Frg1, Frmd5, Frs2, Fryl, Fstl5, Fth1, Fto, Fuca2, Fuom, Fus, Fut10, Fut8, Fv1, Fxr2, Fyco1, Fyttd1, Fzd3, Fzd7, Fzd8, Fzr1,
G2e3, G3bp2, Gadd45a, Gale, Galk2, Galm, Galns, Galr3, Gan, Gap43, Gar1, Garem2, Garin5a, Garnl3, Gata3, Gatad2a, Gba1, Gbp4, Gbx2, Gcat, Gcc1, Gcc2, Gcdh, Gclc, Gcnt1,
Gdf5, Gdf9, Gdpd1, Gdpd2, Gemin4, Gemin6, Gemin7, Get1, Get4, Gfap, Gfi1b, Gfm2, Gfod2, Ggct, Ggcx, Ggnbp1, Ggt1, Ghdc, Ghr, Gid8, Gigyf2, Gin1, Ginm1, Gins2, Gins3,
Gins4, Gipc1, Gja4, Gjb3, Gjb6, Gjc1, Gjc2, Gk5, Glb1l2, Glce, Gle1, Gli2, Glipr2, Glmn, Glo1, Glra1, Glra2, Gls, Glyr1, Gm10203, Gm10715, Gm10717, Gm10719, Gm10720, Gm10722,
Gm10778, Gm10941, Gm11168, Gm11175, Gm14443, Gm17535, Gm20390, Gm20458, Gm20517, Gm20696, Gm20715, Gm21738, Gm21969, Gm21974, Gm26938, Gm26965, Gm28043, Gm28044, Gm28539, Gm28557, Gm28778, Gm29427, Gm2a, Gm3336, Gm42688,
Gm42878, Gm5444, Gm6658, Gm7008, Gm973, Gm9776, Gm9903, Gm9978, Gmfg, Gmip, Gmnn, Gmpr2, Gmps, Gnai2, Gnaz, Gne, Gng7, Gnpda2, Golga1, Golga4, Golgb1, Golm2, Golph3l, Gorasp1, Gorasp2,
Gosr1, Got1, Got2, Gpaa1, Gpank1, Gpatch1, Gpatch11, Gpatch2l, Gpatch3, Gpatch4, Gpatch8, Gpbp1, Gpc4, Gpc6, Gpha2, Gphr, Gpn2, Gpn3, Gpr108, Gpr155, Gpr19, Gpr4, Gpx1, Grb2, Grik4,
Grk4, Grk5, Grm1, Grm8, Grn, Grpel2, Gse1, Gsk3b, Gspt1, Gsr, Gss, Gsta4, Gstcd, Gstk1, Gstm7, Gsto2, Gstt1, Gstz1, Gtf2a1l, Gtf2a2, Gtf2b, Gtf2f1, Gtf2f2, Gtf2h2, Gtf2h3,
Gtf2h4, Gtf2h5, Gtf3c4, Gtf3c6, Gtpbp1, Gtpbp2, Gtpbp3, Gtse1, Gucd1, Gzf1, H13, H1f1, H1f2, H1f4, H2-T24, H2ac10, H2ac11, H2ac13, H2ac15, H2ac22, H2ac23, H2ac4, H2ac6, H2ac7, H2ac8,
H2bc22, H2bc27, H2bc3, H2bc4, H2bc7, H3c2, H4c1, H6pd, Hacd2, Hap1, Hars1, Hars2, Haspin, Haus2, Haus3, Haus6, Haus8, Hbp1, Hcfc1r1, Hdac10, Hdac11, Hdac5, Hddc3, Hdgfl2, Hdhd2,
Hdhd3, Heatr1, Heatr5a, Heatr5b, Hectd3, Helb, Hells, Helq, Hemk1, Hepacam2, Hes1, Hexa, Hexb, Hexd, Hgfac, Hgs, Hid1, Hif1an, Hif3a, Higd2a, Hikeshi, Hint3, Hip1, Hist1h2ap, Hivep3,
Hjurp, Hk1, Hlcs, Hmg20b, Hmga1, Hmgb1, Hmgcl, Hmgn1, Hmgn2, Hmox1, Hmox2, Hnrnpa1, Hnrnpa2b1, Hnrnpc, Hnrnpk, Hnrnpul1, Homer3, Hook1, Hook2, Hormad1, Hormad2, Hoxa7, Hoxb5, Hoxc10, Hoxc13,
Hoxc5, Hp1bp3, Hras, Hs2st1, Hs3st3b1, Hs6st1, Hsbp1, Hscb, Hsd17b12, Hsd17b14, Hsd17b4, Hsd17b7, Hsf2, Hsh2d, Hsp90ab1, Hsp90b1, Hspa14, Hspb8, Hsph1, Htr5a, Hvcn1, Hyal3, Hycc1, Hydin, Iars1,
Iba57, Ice1, Id3, Idh1, Idh3a, Idi1, Ido2, Ier3ip1, Ier5, Iffo2, Ifi30, Ifit2, Ifitm1, Ifitm3, Ifitm6, Ifngr1, Ifrd1, Ift122, Ift172, Ift20, Ift38, Ift46, Ift56, Ift70a2, Ift88,
Ighmbp2, Igsf11, Igsf9, Igsf9b, Ikbke, Ikbkg, Il12b, Ilf2, Ilf3, Ilk, Ilrun, Immp1l, Immp2l, Impa1, Impdh2, Inca1, Incenp, Ing1, Ing2, Ing4, Ing5, Inka1, Ino80, Inpp4a, Inppl1,
Insr, Ints1, Ints10, Ints11, Ints12, Ints14, Ints3, Ints4, Ints5, Ipmk, Ipo11, Ipo7, Ipo8, Ipp, Ippk, Iqcg, Iqgap2, Iqgap3, Iqsec1, Irak3, Irak4, Irf9, Irx2, Isca1, Isca2,
Iscu, Isoc2a, Isy1, Isyna1, Itch, Itfg2, Itga2b, Itga3, Itga6, Itgb1bp1, Itgb4, Itgbl1, Itm2c, Itpa, Itpkc, Itprip, Itsn1, Ivd, Iws1, Izumo1, Izumo4, Jak2, Jakmip1, Jam2, Josd2,
Jpt1, Jun, Kank1, Kansl1, Kansl2, Kansl3, Kars1, Kat14, Kat2a, Kat6a, Kat7, Katna1, Katnal2, Katnb1, Kazn, Kbtbd3, Kbtbd4, Kbtbd6, Kbtbd7, Kcnh2, Kcnip2, Kcnj11, Kcnj4, Kcnn2, Kcns2,
Kcp, Kctd15, Kctd18, Kctd19, Kctd21, Kctd5, Kdelr1, Kdm1a, Kdm2b, Kdm3b, Kdm4b, Kdm5b, Kdr, Khdc4, Khk, Kiaa0895, Kif15, Kif1c, Kif20a, Kif22, Kif23, Kif2c, Kif5c, Kif6, Kifap3,
Kifc1, Kifc3, Kifc5b, Kirrel1, Klf13, Klf3, Klf9, Klhdc10, Klhdc4, Klhdc9, Klhl20, Klhl22, Klhl28, Klhl36, Kmt5b, Knstrn, Kntc1, Kpna3, Kpna4, Kpnb1, Kptn, Kri1, Krr1, Krt86, Krtcap2,
Krtcap3, Kyat3, L1td1, Lad1, Lamb2, Lamc1, Lamc3, Lamp1, Lamtor4, Lancl2, Lap3, Laptm4b, Lars2, Lasp1, Lcmt1, Lcmt2, Lcorl, Ldah, Lemd2, Letm1, Lgi3, Lgr4, Lgr6, Lhfpl4, Lhx3,
Lig4, Lima1, Limd1, Limk1, Limk2, Lims1, Lims2, Lin54, Lin7b, Lin7c, Lingo1, Lins1, Lipt2, Litaf, Llgl1, Llgl2, Llph, Lman1, Lman2, Lmbr1l, Lmbrd1, Lmbrd2, Lmf1, Lmtk3, Lnx2,
Lonp2, Lonrf1, Lpar2, Lpcat3, Lpin3, Lrch4, Lrfn4, Lrig1, Lrig2, Lrp1, Lrp2, Lrrc27, Lrrc34, Lrrc36, Lrrc3b, Lrrc49, Lrrc56, Lrrc57, Lrrc59, Lrrc66, Lrrc71, Lrrc78, Lrrc8a, Lrrfip1, Lrriq4,
Lrrtm3, Lrsam1, Lrwd1, Lsg1, Lsm1, Lsm10, Lsm11, Lsm14b, Lsm2, Lsm6, Lsm8, Lsr, Ltbp1, Ltbp2, Ltbp4, Ltn1, Luc7l, Luc7l3, Luzp1, Lyrm1, Lysmd3, Lzic, Lzts1, M6pr, Maco1,
Macrod1, Mad1l1, Mad2l1bp, Mafa, Mafb, Mafg, Maip1, Malt1, Maml1, Man1a, Man2b2, Man2c1, Map1a, Map1lc3a, Map2k7, Map3k12, Map3k14, Map3k3, Map3k6, Map4k1, Map4k4, Map7d1, Map9, Mapda, Mapk1,
Mapk12, Mapk14, Mapk8ip3, Mapkap1, Mapkapk5, Mapre3, Mapt, Marchf4, Mark2, Mark3, Mark4, Mars1, Maskbp3, Mast1, Mast2, Mast4, Mat2a, Matcap1, Matr3, Max, Mbd4, Mbd5, Mbip, Mboat2, Mc1r,
Mcat, Mcc, Mccc1, Mcee, Mcf2l, Mcfd2, Mcl1, Mcm4, Mcoln1, Mcph1, Mcts1, Mcu, Mdc1, Mdfi, Mdh1, Mdh2, Mdk, Mdm4, Mdn1, Mdp1, Mecr, Med12, Med13, Med16, Med17,
Med18, Med20, Med26, Med27, Med29, Med4, Med7, Megf8, Meig1, Meioc, Meis1, Mepce, Mertk, Mesd, Metap1d, Metap2, Mettl15, Mettl16, Mettl18, Mettl25, Mettl3, Mettl5, Mfap1a, Mfap1b, Mfap3l,
Mff, Mfge8, Mfhas1, Mfng, Mfsd11, Mfsd2b, Mga, Mgat5b, Mgst3, Mib1, Micos10, Micu1, Micu2, Mideas, Mien1, Mier1, Mif, Miga1, Miip, Mims1, Mims2, Mindy2, Mipep, Mipol1, Mitd1,
Mki67, Mkks, Mkrn2, Mkrn3, Mlf2, Mlh1, Mlkl, Mllt1, Mlxipl, Mlycd, Mmachc, Mmadhc, Mme, Mmp9, Mms22l, Mnd1, Mnt, Mob2, Mob3a, Mob4, Mocs1, Mocs3, Mogs, Mon1a, Morf4l2,
Morn1, Morn5, Mpc1, Mpdu1, Mphosph10, Mphosph6, Mphosph9, Mplkip, Mprip, Mpv17l2, Mrgbp, Mrm1, Mrnip, Mroh1, Mroh7, Mrpl1, Mrpl11, Mrpl17, Mrpl18, Mrpl2, Mrpl20, Mrpl21, Mrpl23, Mrpl28, Mrpl30
